Transcription factor: SOHLH2 (spermatogenesis and oogenesis specific basic helix-loop-helix 2)
Species: Homo sapiens
Database: ChEA3 tissue library, liver
Content: genes co-expressed with the factor in samples of this tissue

Co-expressed genes (300):
GAGE12C, GAGE12D, PMPCAP1, GAGE1, NXF2B, DUX4L35, MS4A13, RBMY2CP, RBMY2DP, GAGE2A, MAGEA3, NAA11, XAGE1B, GAGE13, DCAF4L2, XAGE1A, C2orf69P1, GAGE12J, RBMY1A1, GAGE2E, FOXR2, GAGE12H, FAM8A2P, CSAG1, GTSF1,
COX7B2, GAGE10, MAGEC2, CSAG4, SSX4, SSX4B, GAGE12E, POLD2P1, PES1P1, RBMY2AP, LUZP4, CLEC2L, RBMY1E, SPANXB1, SPANXA1, SPANXA2, AC009517.2, RPL18P13, MSC, CSAG3, CBY2, TCEAL2, PPDPFL, MAGEA6, CTD-2134P3.2,
MAGEA12, CYP4F32P, NPM1P38, CRISP2, PRYP1, FRG1FP, UGT2B28, G6PD, RBMY1A3P, RBMY1B, ACTG1P23, CT55, RBMY2FP, DUX4L33, CST1, PPP1R2P10, CST2, CYB561A3, AC103563.3, CTD-3051L14.13, RP11-296P7.4, FRG2EP, GAGE12F, GAGE12G, NXF2,
UGT2B24P, BAGE2, RP11-1134I14.2, HTR2C, OR7E104P, SDCBPP2, PGK2, RP11-173E2.1, EZHIP, GLULP3, RBMY1F, ENO1P1, MAGEA1, NBPF17P, MAGEA11, SOX5P1, SLC47A2, PCDHB6, MAGEC1, PRR9, RP11-810K23.10, MAGEA2B, ASNSP1, SPANXC, RP11-368M16.7,
SSX9P, TULP3P1, PCDHB17P, COX20P2, RTN1, RNASE10, BP-2171C21.4, LA16C-60G3.6, ABCD2, CALM2P1, SRPK2P1, TEX11, CYP4B1, FADS3, MAGEB2, TBPL2, TRIML1, PSAT1P1, ADAMTS7P1, CHODL, VENTXP3, BCRP9, CDRT15P10, REG3A, SHISAL2B,
AKR1C3, CSMD1, PLCL1, UGT2B25P, PCDHB8, EDN2, RP11-393K19.1, NDST4, CH17-60O17.11, IGHVII-44-2D, SEMA3E, AC103563.2, CRISP1, RP11-410C4.1, FTLP5, DSCR8, RP11-58O3.1, TLCD1, HECW1, MED15P8, RPLP0P2, TFDP3, POLR1G, EXTL1, ZNF729,
RBMY2BP, AC012501.3, CNTN5, NHP2, MAGEA2, SAGE1, BRINP3, DUX4L32, SQSTM1, PRPS1L1, HCRTR2, RP11-95P9.1, FAM133A, RP11-560A7.1, PPL, PCDHB11, SAPCD2P4, BOLA2B, SCAMP3, CDH8, RP11-71B7.1, PCDHA6, DUXAP9, ROS1, RP11-347H15.5,
CTD-2228K2.1, RP11-106M3.5, RP11-182N22.7, VENTXP5, MTCL1P1, SPATA31A6, SSX6P, ZDHHC20P4, OR7E39P, AC073464.11, NF1P4, AC007322.1, KRTAP22-2, RP11-618I10.2, SSX1, CYP17A1, GPC1, GPR137, SNX18P14, SLC22A20P, LRRC3B, DCAF13, SF3B4, TRIM16L, IGHVII-44-2,
ARIH2P1, AL589743.1, CD70, CHST1, TMEM115, GABRA3, FTLP2, SNRPD2, SPCS1, RP11-656G20.1, PNPLA2, YRDCP2, CTAG2, TSPY7P, FTLP3, NAP1L2, AKR1B10P1, SLC30A8, EPDR1, MTCYBP4, GGT5, CDK5, GGH, ZNF728, CDH18,
NHP2P2, PIGT, STAC, FAR2P4, PCDHB4, TOMM6, MUC15, BDH2P1, SGCZ, FTL, RPS7P10, BOLA2, TOB2, HNRNPA1P19, AC016694.2, YRDCP1, PDAP1, MRM1, PAGE1, DUX4L50, NF1P7, PIGM, RDH5, RP11-30H9.1, LVRN,
AC012078.2, RP11-56P9.10, NF1P8, PCDHGA3, RPS20P21, GAPDHP62, RP11-496I2.5, SLC26A6, RBMY1D, VPS72, RP11-314A20.1, RP11-73B2.3, PRR25, MAGEA10, ATP1A2, CSTP2, CARD18, NOC2L, NSUN5, NAP1L6P, RP5-1068B5.1, ARL2, MTND4LP10, AK4P2, RBMY1J,
IGHV3-32, EID3, RP11-709P2.1, POPDC3, RP11-640M9.4, GGT7, CTC-278L1.1, JKAMPP1, XKRY, EFL1P2, RPS4Y2, FITM2, DSCC1, SSX2B, BANF2, NUMBL, CNTNAP4, PSMD4, TUBG1, RP11-259P15.3, AC008268.2, BRINP1, CSMD3, MAGEB17, AC009945.4
